Organism: Homo sapiens
Source: Harmonizome dataset HMDB Metabolites of Enzymes
Set type: metabolite
Association: protein-metabolite associations by manual literature curation
Measurement: association by literature curation

Genes (34):
- APOA1 (apolipoprotein A1)
- APOA4 (apolipoprotein A4)
- APOA5 (apolipoprotein A5)
- APOB (apolipoprotein B)
- APOC3 (apolipoprotein C3)
- APOE (apolipoprotein E)
- CD36 (CD36 molecule (CD36 blood group))
- CEL (carboxyl ester lipase)
- CES1 (carboxylesterase 1)
- CETP (cholesteryl ester transfer protein)
- CPT1A (carnitine palmitoyltransferase 1A)
- CPT1B (carnitine palmitoyltransferase 1B)
- CPT2 (carnitine palmitoyltransferase 2)
- DGAT1 (diacylglycerol O-acyltransferase 1)
- DGAT2 (diacylglycerol O-acyltransferase 2)
- LIPA (lipase A, lysosomal acid type)
- LIPC (lipase C, hepatic type)
- LIPE (lipase E, hormone sensitive type)
- LIPF (lipase F, gastric type)
- LIPG (lipase G, endothelial type)
- LPL (lipoprotein lipase)
- MGLL (monoglyceride lipase)
- MOGAT1 (monoacylglycerol O-acyltransferase 1)
- MOGAT2 (monoacylglycerol O-acyltransferase 2)
- MOGAT3 (monoacylglycerol O-acyltransferase 3)
- MTTP (microsomal triglyceride transfer protein)
- P4HB (prolyl 4-hydroxylase subunit beta)
- PLB1 (phospholipase B1)
- PNLIP (pancreatic lipase)
- PNLIPRP1 (pancreatic lipase related protein 1)
- PNLIPRP2 (pancreatic lipase related protein 2 (gene/pseudogene))
- PNPLA3 (patatin like domain 3, 1-acylglycerol-3-phosphate O-acyltransferase)
- PNPLA4 (patatin like domain 4, phospholipase and triacylglycerol lipase)
- SLC27A1 (solute carrier family 27 member 1)

Set: TG(20:4(5Z,8Z,11Z,14Z)/22:1(13Z)/18:3(9Z,12Z,15Z))
Link: http://www.hmdb.ca/metabolites/HMDB54159
